Organism: Rattus norvegicus
Source: Gene Ontology annotations
Aspect: molecular function
Evidence codes: IBA biological aspect of ancestor; IEA electronic annotation; ISO sequence orthology; ISS sequence or structural similarity

Genes annotated directly (1):
- Clybl: enables, IEA; ISS; IBA; ISO

GO term: (S)-citramalyl-CoA lyase activity
Catalysis of the reaction: (3S)-citramalyl-CoA = acetyl-CoA + pyruvate.
Identifier: GO:0047777
Parent terms: is a oxo-acid-lyase activity
